GO term: cell-matrix adhesion involved in ameboidal cell migration
Species: Mus musculus
Database: Gene Ontology annotations
Description: The binding of a cell to the extracellular matrix that contributes to the directed movement of an ameboid cell.
Identifier: GO:0003366
Parent terms: is a cell-matrix adhesion; part of ameboidal-type cell migration
Aspect: biological process
Evidence codes: IEA electronic annotation; ISO sequence orthology

Genes annotated directly (2):
- Itgb7 (integrin beta 7): involved in, IEA; ISO
- Itga4 (integrin alpha 4): involved in, ISO
